# U5 snRNP

Organism: Bos taurus
Source: Gene Ontology annotations
Aspect: cellular component
Evidence codes: IBA biological aspect of ancestor; IEA electronic annotation; ISS sequence or structural similarity

A ribonucleoprotein complex that contains small nuclear RNA U5, a heptameric ring of Sm proteins, as well as several proteins that are unique to the U5 snRNP, most of which remain associated with the U5 snRNA both while the U5 snRNP is free or assembled into a series of spliceosomal complexes.

Genes annotated directly (2):
- TSSC4 (tumor suppressing subtransferable candidate 4): is active in, ISS; IEA | part of, IBA
- LOC112442676 (small nuclear ribonucleoprotein E-like): part of, IBA; IEA

Genes annotated directly: part of, IEA (9):
A0A3Q1M0D1, SNRNP200, TXNL4B, A0ABI0NQ32, CD2BP2, SNRNP40, DDX23, LOC112448641, F1ME11

Genes annotated directly: part of, IBA (9):
AAR2, LOC107132556, PRPF18, SNRPB, SNRPD1, SNRPD2, SNRPE, SNRPG, SNRPN

Complexes and other annotated entities (1):
- U5 spliceosomal RNA (ENSBTAG00000045029.2): part of, IEA

Identifier: GO:0005682
Synonyms: snRNP U5
Parent terms: is a spliceosomal snRNP complex
